PLIN1 (Homo sapiens): relations recorded in curated interaction databases

PLIN1 interacts with ABHD5 (BioGRID/HPRD) [PMID 15136565, 17189257, 19717842, 21757733]; AQP7 (IntAct) [PMID 27832861]; BSCL2 (BioGRID) [PMID 30940487]; LIPE (BioGRID) [PMID 17189257, 19717842]; MAP1LC3A (BioGRID) [PMID 28951592]; PRKACA (HPRD) [PMID 11751901]; SQSTM1 (BioGRID) [PMID 28951592, 30741926].